Organism: Homo sapiens
Source: Enrichr library Rummagene kinases
Set type: gene sets mined from supplementary tables of open-access papers
Resource: https://rummagene.com/

Genes (10):
- BMPER (BMP binding endothelial regulator)
- DCHS1 (dachsous cadherin-related 1)
- FIG4 (FIG4 phosphoinositide 5-phosphatase)
- LAGE3 (L antigen family member 3)
- NDE1 (nudE neurodevelopment protein 1)
- PEX2 (peroxisomal biogenesis factor 2)
- POMT1 (protein O-mannosyltransferase 1)
- RTTN (rotatin)
- RXYLT1 (ribitol xylosyltransferase 1)
- TUBB3 (tubulin beta 3 class III)

Gene set: PMC9540929-AIAN-25-616.nxml--AKT3 AKT3
Study: PMC9540929
